GO term: carnitine transport
Species: Xenopus tropicalis
Database: Gene Ontology annotations
Description: The directed movement of carnitine into, out of or within a cell, or between cells, by means of some agent such as a transporter or pore. Carnitine is a compound that participates in the transfer of acyl groups across the inner mitochondrial membrane.
Identifier: GO:0015879
Synonyms: vitamin Bt transport
Parent terms: is a amino-acid betaine transport
Child terms with annotated genes: (R)-carnitine transport (2); carnitine transmembrane transport (4)
Aspect: biological process
Evidence codes: IEA electronic annotation

Genes annotated directly (1):
- slc22a5 (solute carrier family 22 member 5): acts upstream of or within, IEA

Further genes annotated to more specific terms (4):
- slc25a20 (solute carrier family 25 (carnitine/acylcarnitine translocase), member 20)
- slc25a20l (solute carrier family 25 (carnitine/acylcarnitine translocase), member 20, gene 2)
- slc6a14 (solute carrier family 6 member 14, gene 1)
- slc6a14.2 (solute carrier family 6 member 14, gene 2)
